Organism: Homo sapiens
Source: Enrichr library lncHUB lncRNA Co-Expression
Set type: genes whose expression correlates most with the named gene across public RNA-seq samples
Resource: https://amp.pharm.mssm.edu/lnchub/

Genes (100):
- ABCG8 (ATP binding cassette subfamily G member 8)
- F2 (coagulation factor II, thrombin)
- GALT (galactose-1-phosphate uridylyltransferase)
- GOLT1A (golgi transport 1A)
- C5 (complement C5)
- RDH16 (retinol dehydrogenase 16)
- PLGLB1 (plasminogen like B1)
- ETFB (electron transfer flavoprotein subunit beta)
- SLC38A3 (solute carrier family 38 member 3)
- ACAP1 (ArfGAP with coiled-coil, ankyrin repeat and PH domains 1)
- ITIH4 (inter-alpha-trypsin inhibitor heavy chain 4)
- SIT1 (signaling threshold regulating transmembrane adaptor 1)
- GMFG (glia maturation factor gamma)
- PXMP2 (peroxisomal membrane protein 2)
- APOB (apolipoprotein B)
- TF (transferrin)
- CD1D (CD1d molecule)
- GAMT (guanidinoacetate N-methyltransferase)
- APOC3 (apolipoprotein C3)
- TTC39C (tetratricopeptide repeat domain 39C)
- CBFA2T3 (CBFA2/RUNX1 partner transcriptional co-repressor 3)
- HAL (histidine ammonia-lyase)
- F9 (coagulation factor IX)
- PVRIG (PVR related immunoglobulin domain containing)
- PON1 (paraoxonase 1)
- SPRYD4 (SPRY domain containing 4)
- SEPTIN1 (septin 1)
- TMEM131L (transmembrane 131 like)
- SDS (serine dehydratase)
- TFR2 (transferrin receptor 2)
- ARG1 (arginase 1)
- UROC1 (urocanate hydratase 1)
- MASP2 (MBL associated serine protease 2)
- LAT (linker for activation of T cells)
- SARDH (sarcosine dehydrogenase)
- ST20-MTHFS (ST20-MTHFS readthrough)
- UBASH3A (ubiquitin associated and SH3 domain containing A)
- CD3E (CD3 epsilon subunit of T-cell receptor complex)
- RGPD2 (RANBP2 like and GRIP domain containing 2)
- HAAO (3-hydroxyanthranilate 3,4-dioxygenase)
- F7 (coagulation factor VII)
- CD8B (CD8 subunit beta)
- APOC1 (apolipoprotein C1)
- TMIGD2 (transmembrane and immunoglobulin domain containing 2)
- ADA (adenosine deaminase)
- SASH3 (SAM and SH3 domain containing 3)
- MGMT (O-6-methylguanine-DNA methyltransferase)
- SAA4 (serum amyloid A4, constitutive)
- CYP2D6 (cytochrome P450 family 2 subfamily D member 6 (gene/pseudogene))
- HPX (hemopexin)
- SLC38A4 (solute carrier family 38 member 4)
- ASGR2 (asialoglycoprotein receptor 2)
- IDNK (IDNK gluconokinase)
- NR1I3 (nuclear receptor subfamily 1 group I member 3)
- PTPRCAP (protein tyrosine phosphatase receptor type C associated protein)
- TOMM40L (translocase of outer mitochondrial membrane 40 like)
- SH2D1A (SH2 domain containing 1A)
- SLC27A5 (solute carrier family 27 member 5)
- FUOM (fucose mutarotase)
- RGPD1 (RANBP2 like and GRIP domain containing 1)
- LEAP2 (liver enriched antimicrobial peptide 2)
- AGXT (alanine--glyoxylate aminotransferase)
- TBC1D10C (TBC1 domain family member 10C)
- HSPB9 (heat shock protein family B (small) member 9)
- SERPINC1 (serpin family C member 1)
- CD247 (CD247 molecule)
- CPB2 (carboxypeptidase B2)
- APOC4-APOC2 (APOC4-APOC2 readthrough (NMD candidate))
- SLC22A9 (solute carrier family 22 member 9)
- ICAM3 (intercellular adhesion molecule 3)
- CD1B (CD1b molecule)
- SLC25A20 (solute carrier family 25 member 20)
- ALB (albumin)
- C4BPB (complement component 4 binding protein beta)
- CD3D (CD3 delta subunit of T-cell receptor complex)
- CFHR1 (complement factor H related 1)
- PTCRA (pre T cell antigen receptor alpha)
- C8G (complement C8 gamma chain)
- PLGLB2 (plasminogen like B2)
- LCK (LCK proto-oncogene, Src family tyrosine kinase)
- APOC2 (apolipoprotein C2)
- CFHR2 (complement factor H related 2)
- CD2 (CD2 molecule)
- PROC (protein C, inactivator of coagulation factors Va and VIIIa)
- HAO1 (hydroxyacid oxidase 1)
- ITIH1 (inter-alpha-trypsin inhibitor heavy chain 1)
- MTHFS (methenyltetrahydrofolate synthetase)
- ZAP70 (zeta chain of T cell receptor associated protein kinase 70)
- MST1 (macrophage stimulating 1)
- GRAP2 (GRB2 related adaptor protein 2)
- AMBP (alpha-1-microglobulin/bikunin precursor)
- ITIH3 (inter-alpha-trypsin inhibitor heavy chain 3)
- ABCG5 (ATP binding cassette subfamily G member 5)
- SERPINA10 (serpin family A member 10)
- APOA1 (apolipoprotein A1)
- TCP10L (t-complex 10 like)
- SLC10A1 (solute carrier family 10 member 1)
- C17orf67 (chromosome 17 open reading frame 67)
- C8B (complement C8 beta chain)
- A1BG (alpha-1-B glycoprotein)

Set: LINC00563
